# FOXE3 (forkhead box E3)

Organism: Homo sapiens
Source: ChEA3 tissue library, endocrine glands
Content: genes co-expressed with the factor in samples of this tissue

Co-expressed genes (300):
PCNPP5, UBE2Q2P11, CEACAM16, AC005077.5, RP11-14N4.1, KRT19P4, RP1-63P18.2, SPANXN2, RP11-11M20.2, RP4-687K1.2, SUMO2P14, GCNT2P1, RP11-544H14.1, MTCO3P35, MTND2P30, AL138706.1, AC015922.5, CYCSP2, RPE65, RP11-60C6.8, RP11-1072C15.1, RP11-1281K21.9, DPPA5P1, RP11-529J17.1, RP11-34H11.6,
RP11-346J10.2, RNF152P1, TOMM20P1, AC090283.3, DMRTC2, CXADRP2, AC073072.1, RP11-214K3.5, RP11-447H19.4, RPL21P54, RP11-383J24.2, H3P26, AC013286.1, PSAT1P2, RP11-317B7.2, AC006946.12, AGPS-DT, NEUROG3, CDCA4P4, FNDC3CP, ASS1P2, REG3G, RSPH4A, RP11-115C21.4, RP11-674I16.2,
RP11-834C11.12, NTSR2, RPL23AP90, RP11-63A23.2, CATSPERD, GUCY2F, RP11-556O9.3, RP11-436M15.1, AC013470.8, GS1-115G20.2, RPL27P12, KRT18P22, PPP1R11P2, RP11-1236K1.8, SPATA12, PRR35, CTD-2525I3.8, RP5-875H3.2, AC008074.5, AL132640.1, PEG10, MTAPP1, CTBP2P2, POM121L4P, PDZPH1P,
C2orf66, RP11-641C17.3, RP4-607J2.1, MTND5P33, KB-1517D11.2, OR2W6P, RP11-1167A19.6, OR2B6, RP11-108A14.2, SOWAHD, ADH5P3, MAGEA5P, CSAG4, KCNG2, RP11-386I14.2, KCNG3, SSMEM1, CACYBPP3, RP11-493G17.4, RP11-434H6.2, RP11-136C24.1, CTD-2561J22.2, LY6D, PGR, RP1-142F18.2,
CTD-2114J12.1, RP11-1E1.2, CKAP2P1, ARMH2, CTB-118P15.3, MZT1P1, RP11-258C19.4, GPR62, RPS3P1, RP11-575G13.3, RP3-412A9.12, IFIT2, TAS2R7, IFNA20P, CTC-429C10.7, RPRML, GJC2, MIA, CATSPER4, RP11-598D12.4, RP11-21M7.2, SLC39A12, OR2B2, OR2W2P, RP11-116K4.1,
RP11-864J10.2, CTD-2302E22.5, PPM1AP1, SGPP1, AKR1C6P, RP11-131O15.2, VCX3B, NXPE2P1, CTB-16J4.1, AC016831.6, HDGFL1, FSHB, GVINP2, RP11-468O2.1, RHO, NUTM2F, RBM17P3, ALDH7A1P2, RP11-178C3.6, OVOL3, ZNF844, OR9A1P, MEX3D, AC005559.3, CH507-236L23.2,
CH507-338C24.2, ONECUT2, YWHAG, DPRXP3, ADAM30, RP5-1087E8.2, RPL23AP22, TMEM38A, ZNF680P1, THAP12P3, ADRA2B, SEBOX, RP11-46A10.8, SLC25A1P5, LRRC66, ZPR1P1, HTR2B, SOCS4, RP11-22N12.2, CSAG1, HOXA11, SLC6A8, SLC6A21P, RP4-792G4.3, AC004980.10,
ILRUN, NIFKP2, RPL36AP48, PSEN1, RP11-3B12.4, AMD1, KLHL15, RP3-406C18.2, RPL23AP36, MARK3P3, TRIM6-TRIM34, VDAC2P4, RP5-1047A19.6, DPPA2P2, RP11-14I17.1, BUB1B-PAK6, LINGO3, CTD-2619J13.1, TGM6, MCM7, VCX3A, ZNF878, TWF1P1, ADAT3, RP11-38O23.3,
ZKSCAN8P2, KRTAP19-5, ULBP3, TFRC, INSYN2A, RP11-161H23.10, TOR1B, ZNF444P1, CEND1, HEPACAM2, MAGEA2, GRID2, RP11-1365D11.1, CACTIN, RP11-320L11.2, EPHX1, ZNF367, WDR49, RP11-744K17.8, BANF1P1, TAS2R9, RPSAP22, MIPEPP1, SMLR1, MTND4P32,
RP3-329A5.1, NIPA2P4, GPNMB, HIF1A, RP11-192N10.2, RHEB, RP11-330M2.4, KCNS1, WNT8A, MARK2P17, PVR, IFRD1, RP11-753G20.2, ODC1, RP11-959I15.1, GLA, RP11-420K14.9, HDX, ZNF887P, LAMP2, RP11-726G23.3, CTBP2P8, GCNT1P2, CYCSP40, BAZ1B,
CELA1, HACD2, ADCY10, MTND5P26, ATG4D, RP11-787D11.1, AC073091.2, LYPD1, SPATA31F1, RP11-370I10.4, QRFPR, RP11-43P8.2, HIC1, OSTM1, SETP17, OR2W4P, HASPIN, RP4-714D9.4, BZW1P1, RP11-1149M3.2, RHOT1P3, CTD-2666L21.2, RP11-259G18.3, AKAP17BP, AC011999.1,
ZNF625-ZNF20, TUBB2A, CDC25A, LRRC3B, E2F1, ATG12P2, LLNLF-18A12.1, LSMEM1, AP004289.2, FCF1P8, RPS2P1, RP11-45M22.4, CTD-2552B11.3, VGF, SLC22A24, RP11-17P16.2, RRAGD, HELLS, WNT16, VAPA, RP11-1070B7.2, RP11-408I18.9, BNIP3P38, CTD-2325K12.1, C9orf153
